Organism: Homo sapiens
Source: ChEA3 tissue library, fibroblast
Content: genes co-expressed with the factor in samples of this tissue

Co-expressed genes (300):
RP11-373N22.4, ELOCP30, SPDEF, GSTM2P1, AC005154.8, RP11-184B22.2, BMP3, KRT18P35, RP11-326I11.1, RP11-166O4.4, RP11-170L3.4, PTPN20CP, ZIC4, STAT4, CLEC20A, C11orf52, C8orf89, FBLN7, AC005779.2, CH17-260O16.1, GOLGA8UP, AC069282.6, RP11-134G8.6, TESK2, AC006539.3,
BTN3A3, ACKR4, CH25H, PTP4A1P1, RP4-744I24.4, AP000619.5, NTN1, PDIK1L, RP11-126O22.1, MAP1LC3BP1, CTC-308K20.4, GS1-594A7.5, ZNF35, TPCN2, RP11-212P7.1, OR7E101P, AC016727.3, TNFRSF14, GPNMB, CYP19A1, LRRN4CL, CNTN3, ALDH3A2, ANP32CP, GEMIN2P2,
PPL, CYP39A1, CNN2P6, ZFP2, DNM1, TMTC2, RPLP1P13, CTSK, CD5L, ZNF101P1, CYBRD1, RP4-798A17.5, RP11-15E18.5, RAB3IL1, RP11-126O22.2, TBC1D3L, RP11-343H5.4, CIMAP3, PRSS51, PRLR, WWOX, ADCK1, CXCL17, RCAN2, MMP27,
RP11-872D17.8, OR1L3, COG3, TRIM47, NCOA2, PHF10, RP11-78E6.1, FABP3, PES1P2, AKR1C2, PLA2R1, CYP27A1, SOCS5P5, PLXNC1, SOX4, MBP, VEGFB, CTSF, LIPC, PHF13, FTH1P22, RP11-126O22.5, AL356053.1, RP11-126O22.8, NFKB1,
PSMA6P3, ADAM33, ZNF358, POLR2MP1, XG, APCDD1, ABCB4, SLC17A4, TP53INP1, KCNK15, SNX9, SLC25A36, CLDN23, BUB3P1, JUND, AK8, EEPD1, LSS, IL17RB, IGSF10, OR7A5, OR1L1, C1R, RP11-126O22.10, SOD3,
SP3, THBS4, DRAM2, CBX7, CDON, PHYH, ANGPTL2, TEF, ADAM28, DCN, PRELP, ANGPTL7, RSL24D1P4, SERPING1, IRX5, ST6GALNAC6, RP11-126O22.11, MRGPRE, AANAT, MXRA5, PLEKHM2, CMAHP, DPP7, SREBF1, TNXB,
MANSC4, NYAP1, TMEM119, PPIP5K1, TGFBR3, MPEG1, TBC1D17, AKR1C3, APOD, RP11-126O22.7, RP11-429P3.2, IFFO1, TNFSF12, GYPC, C1S, TRIM45, EFNA1, LYNX1, OS9, CCN5, SERPINF1, CD302, PDGFRB, HSPB2-C11orf52, PTPN13,
AEBP1, OSR2, ZBTB43, GAS1, TWIST2, SLC9A9, NYNRIN, PHACTR3, SLC35E2B, RP11-793H13.10, BRI3, ALDH8A1, EPHX1, CELF2, TINF2, FAM20A, MYLIP, PMEL, CABLES1, THBS2, MYO1D, ENPP2, CSF1, TRERF1, DPP4,
RP11-692C23.1, C10orf105, AOX3P, NAGLU, SLC25A23, CTDSP2, SLIT3, CCDC102B, GLDN, ASLP1, ARMH1, ACSS1, RP4-614O4.11, RNF182, TRAK1, RP11-646I19.1, ADM, CD81, CREG1, CXCL12, ARID5A, MXI1, GPR153, CEBPB, INTS4P1,
IGLV3-21, TIGIT, FSTL4, HSD3B7, GAA, TBC1D5, OLFML1, USF2, MCCD1P2, ACE, GRINA, TYR, FCMR, MGAT4EP, MFAP4, MTARC2, MLANA, UBE2D3P4, B3GAT3P1, GALNT16, PARP10, MTSS2, MMP2, DPT, C1RL,
OR1Q1, LRRC49, VSTM4, CCDC13, SLC27A1, C1QTNF9, SSX13P, CYP7B1, PLEKHA4, PLPP3, CPQ, PCSK5, ADRA2A, PODN, PARG, HTRA1, ZNF865, PCDHGC3, JUNB, FAUP2, RECK, RARG, DRAM1, RNASE4, GUSBP4,
RP5-1158E12.2, C1QTNF5, NRROS, AKR1C1, CRTAC1, RP11-6L6.2, ST13, HERC2P2, LRP3, VIT, SELE, SORBS3, NUCB1, CH17-60O17.5, PKIG, NFATC4, GNGT1, KIAA0930, ADGRA2, ITPKB, C2CD4B, KCNS2, NIPAL2, CLCN7, FBLN2

Transcription factor: IRX6 (iroquois homeobox 6)
